Regulator: NR1I2 (nuclear receptor subfamily 1 group I member 2)
Species: Homo sapiens
Database: RegNetwork

Targets (38):
- PPARGC1A (PPARG coactivator 1 alpha)
- POU1F1 (POU class 1 homeobox 1)
- NOD1 (nucleotide binding oligomerization domain containing 1)
- THBS1 (thrombospondin 1)
- NCOA1 (nuclear receptor coactivator 1)
- BCL2L1 (BCL2 like 1)
- CYP2B6 (cytochrome P450 family 2 subfamily B member 6)
- NCOR2 (nuclear receptor corepressor 2)
- NR1I2 (nuclear receptor subfamily 1 group I member 2)
- HP (haptoglobin)
- RAB3A (RAB3A, member RAS oncogene family)
- RXRB (retinoid X receptor beta)
- BCL2 (BCL2 apoptosis regulator)
- CCL2 (C-C motif chemokine ligand 2)
- ABCB1 (ATP binding cassette subfamily B member 1)
- NCOA3 (nuclear receptor coactivator 3)
- ACTN2 (actinin alpha 2)
- TNFRSF12A (TNF receptor superfamily member 12A)
- CYP2C8 (cytochrome P450 family 2 subfamily C member 8)
- CORO1C (coronin 1C)
- PTAFR (platelet activating factor receptor)
- FGF19 (fibroblast growth factor 19)
- SRC (SRC proto-oncogene, non-receptor tyrosine kinase)
- THRSP (thyroid hormone responsive)
- KLF6 (KLF transcription factor 6)
- UGT1A1 (UDP glucuronosyltransferase family 1 member A1)
- CYP2C9 (cytochrome P450 family 2 subfamily C member 9)
- CYP4F12 (cytochrome P450 family 4 subfamily F member 12)
- RXRG (retinoid X receptor gamma)
- NUCB2 (nucleobindin 2)
- PSMC5 (proteasome 26S subunit, ATPase 5)
- NFKB1 (nuclear factor kappa B subunit 1)
- IL10 (interleukin 10)
- FOSL1 (FOS like 1, AP-1 transcription factor subunit)
- NOD2 (nucleotide binding oligomerization domain containing 2)
- CYP3A4 (cytochrome P450 family 3 subfamily A member 4)
- RXRA (retinoid X receptor alpha)
- RELA (RELA proto-oncogene, NF-kB subunit)
